olfactory placode formation (GO:0030910)
Homo sapiens, miEAA, GO Annotations indirect mature

microRNAs (154):
hsa-miR-101-3p, hsa-miR-1227-3p, hsa-miR-122b-5p, hsa-miR-124-3p, hsa-miR-1277-5p, hsa-miR-1279, hsa-miR-1285-3p, hsa-miR-130b-3p, hsa-miR-144-3p, hsa-miR-148b-3p, hsa-miR-149-5p, hsa-miR-153-3p, hsa-miR-181a-5p, hsa-miR-188-3p, hsa-miR-190a-3p, hsa-miR-192-5p, hsa-miR-196a-3p, hsa-miR-198, hsa-miR-19b-3p, hsa-miR-215-5p, hsa-miR-223-5p, hsa-miR-2681-5p, hsa-miR-2682-3p, hsa-miR-297, hsa-miR-3064-5p,
hsa-miR-30a-5p, hsa-miR-30b-5p, hsa-miR-30c-5p, hsa-miR-30d-5p, hsa-miR-30e-5p, hsa-miR-3129-3p, hsa-miR-3151-3p, hsa-miR-3152-5p, hsa-miR-3187-5p, hsa-miR-320a-3p, hsa-miR-335-5p, hsa-miR-365a-3p, hsa-miR-365b-3p, hsa-miR-3681-5p, hsa-miR-377-3p, hsa-miR-3912-5p, hsa-miR-3924, hsa-miR-3942-3p, hsa-miR-3973, hsa-miR-410-3p, hsa-miR-4252, hsa-miR-432-3p, hsa-miR-4423-5p, hsa-miR-4432, hsa-miR-4460,
hsa-miR-4501, hsa-miR-4641, hsa-miR-4645-5p, hsa-miR-4653-3p, hsa-miR-466, hsa-miR-4666a-5p, hsa-miR-4668-3p, hsa-miR-4670-3p, hsa-miR-4673, hsa-miR-4724-5p, hsa-miR-4727-3p, hsa-miR-4787-3p, hsa-miR-4793-3p, hsa-miR-4794, hsa-miR-489-3p, hsa-miR-496, hsa-miR-5011-5p, hsa-miR-508-5p, hsa-miR-5189-5p, hsa-miR-520g-3p, hsa-miR-520h, hsa-miR-548a-5p, hsa-miR-548aa, hsa-miR-548ab, hsa-miR-548ac,
hsa-miR-548ad-5p, hsa-miR-548ae-3p, hsa-miR-548ae-5p, hsa-miR-548ah-3p, hsa-miR-548aj-3p, hsa-miR-548ak, hsa-miR-548am-3p, hsa-miR-548am-5p, hsa-miR-548ap-3p, hsa-miR-548ap-5p, hsa-miR-548aq-3p, hsa-miR-548aq-5p, hsa-miR-548ar-5p, hsa-miR-548as-5p, hsa-miR-548au-5p, hsa-miR-548ay-5p, hsa-miR-548az-5p, hsa-miR-548b-5p, hsa-miR-548bb-3p, hsa-miR-548bb-5p, hsa-miR-548c-3p, hsa-miR-548c-5p, hsa-miR-548d-3p, hsa-miR-548d-5p, hsa-miR-548h-3p,
hsa-miR-548h-5p, hsa-miR-548i, hsa-miR-548j-3p, hsa-miR-548j-5p, hsa-miR-548n, hsa-miR-548o-5p, hsa-miR-548t-3p, hsa-miR-548t-5p, hsa-miR-548u, hsa-miR-548w, hsa-miR-548x-3p, hsa-miR-548y, hsa-miR-548z, hsa-miR-5583-5p, hsa-miR-5586-3p, hsa-miR-5589-3p, hsa-miR-559, hsa-miR-567, hsa-miR-574-5p, hsa-miR-582-5p, hsa-miR-605-5p, hsa-miR-612, hsa-miR-6504-3p, hsa-miR-6504-5p, hsa-miR-6507-3p,
hsa-miR-6512-3p, hsa-miR-6514-5p, hsa-miR-656-5p, hsa-miR-661, hsa-miR-664a-5p, hsa-miR-670-5p, hsa-miR-6720-5p, hsa-miR-675-3p, hsa-miR-6771-3p, hsa-miR-6781-3p, hsa-miR-6787-3p, hsa-miR-6817-3p, hsa-miR-6836-3p, hsa-miR-6849-3p, hsa-miR-6849-5p, hsa-miR-6860, hsa-miR-6867-5p, hsa-miR-6869-5p, hsa-miR-6873-3p, hsa-miR-7110-3p, hsa-miR-7161-5p, hsa-miR-766-3p, hsa-miR-7703, hsa-miR-7849-3p, hsa-miR-8070,
hsa-miR-877-5p, hsa-miR-885-5p, hsa-miR-888-5p, hsa-miR-939-3p
